mmu-miR-672-3p
Mus musculus, Enrichr library miRTarBase 2017

Set type: experimentally supported targets of a microRNA
Resource: http://mirtarbase.mbc.nctu.edu.tw/

Genes (11):
Adat1, Atm, Bace1, Chrna7, Enah, Fezf2, Gabarapl2, Gja5, Nfatc4, Plcl1, Psma4
